GO term: L-ornithine transmembrane transport
Species: Gallus gallus
Database: Gene Ontology annotations
Description: The directed movement of L-ornithine across a membrane.
Identifier: GO:1903352
Parent terms: is a ornithine transport; is a L-alpha-amino acid transmembrane transport
Child terms with annotated genes: L-ornithine import across plasma membrane (1); mitochondrial L-ornithine transmembrane transport (1)
Aspect: biological process
Evidence codes: IBA biological aspect of ancestor; IEA electronic annotation

Genes annotated directly (3):
- LACAAT2L (low affinity cationic amino acid transporter 2-like): involved in, IBA
- SLC7A1 (solute carrier family 7 member 1): involved in, IBA; IEA
- SLC7A2 (solute carrier family 7 member 2): involved in, IBA

Further genes annotated to more specific terms (2):
- SLC25A29 (solute carrier family 25 member 29)
- SLC7A3 (solute carrier family 7 member 3)
